iron storage pathway
Homo sapiens, Rat Genome Database Pathway Ontology annotations

The main storage system for iron is represented by ferritin. The iron entering the cell is in its ferrous Fe(II) form. It is oxidized to the stored ferric Fe(III) by the oxidase activity of ferritin heavy chain. Neuromelanin pigment, abundant in the dopaminergic neurons of the substantia nigra, is known as a metal chelator and is the storage form of iron in these cells.

Identifier: PW:0000592
Parent terms: part of iron homeostasis pathway
Evidence codes: ISO sequence orthology; TAS traceable author statement

Genes annotated directly (5):
- PCBP1 (poly(rC) binding protein 1): TAS PMID:25661197; TAS PMID:26725301
- FTMT (ferritin mitochondrial): TAS PMID:25661197
- FTH1 (ferritin heavy chain 1): TAS PMID:25119494; TAS PMID:25661197
- PCBP2 (poly(rC) binding protein 2): TAS PMID:25661197; TAS PMID:26725301
- FTL (ferritin light chain): ISO PMID:25119494; ISO PMID:25661197
